Organism: Homo sapiens
Source: Gene Ontology annotations
Aspect: molecular function
Evidence codes: EXP inferred from experiment; IEA electronic annotation; TAS traceable author statement

Genes annotated directly (5):
- MTAP: enables, TAS PMID:8687427
- PYGB: enables, EXP PMID:27402852; IEA
- PYGL: enables, EXP PMID:22225877; IEA
- PYGM: enables, EXP PMID:1150650; EXP PMID:8316268; IEA
- TYMP: enables, IEA

GO term: 1,4-alpha-oligoglucan phosphorylase activity
Catalysis of the reaction: 1,4-alpha-D-glucosyl(n) + phosphate = 1,4-alpha-D-glucosyl(n-1) + alpha-D-glucose 1-phosphate.
Identifier: GO:0004645
Parent terms: is a hexosyltransferase activity
Child terms with annotated genes: glycogen phosphorylase activity (3)
